Organism: Homo sapiens
Source: GenCC gene-disease validity submissions

Genes (4):
- ERCC1 (ERCC excision repair 1, endonuclease non-catalytic subunit): supportive (autosomal recessive, Orphanet) PMID:17273966
- ERCC2 (ERCC excision repair 2, TFIIH core complex helicase subunit): supportive (autosomal recessive, Orphanet) PMID:11443545
- ERCC5 (ERCC excision repair 5, endonuclease): supportive (autosomal recessive, Orphanet) PMID:24700531
- ERCC6 (ERCC excision repair 6, chromatin remodeling factor): supportive (autosomal recessive, Orphanet) PMID:20301516

Disease: COFS syndrome
Identifier: MONDO:0008926
